GOBP_PHOSPHOLIPID_METABOLIC_PROCESS
Homo sapiens, MSigDB 2026.2.Hs, GO biological process

phospholipid metabolic process

Exact source: GO:0006644

Members (386):
ABCA2, ABCA3, ABCA8, ABHD12, ABHD12B, ABHD16A, ABHD16B, ABHD3, ABHD4, ABHD5, ABHD6, ABHD8, ACP6, ACSL3, AGPAT1, AGPAT2, AGPAT3, AGPAT4, AGPAT5, ALOX15, ALOX15B, ANGPTL3, APOA1, APOA2, APOA4,
APOC1, APOC2, ARV1, ASAH1, ATG14, ATM, BECN1, BLOC1S6, BMX, BPNT1, BPNT2, CAPN2, CDIPT, CDS1, CDS2, CEPT1, CERS1, CERS4, CERS5, CERT1, CETP, CHAT, CHKA, CHKB, CHP1,
CHPT1, CHRM5, CLN3, CLN8, CPNE1, CPNE3, CPNE6, CPNE7, CRLS1, CWH43, CYP2W1, DBI, DDHD1, DEGS1, DGKA, DGKB, DGKD, DGKE, DGKG, DGKH, DGKI, DGKK, DGKQ, DGKZ, DHDDS,
DHRSX, DNAJC19, DOLK, DOLPP1, DPM1, DPM2, DPM3, EFR3A, EFR3B, ENPP2, ENPP6, ENPP7, ETNK1, ETNK2, FABP3, FADS1, FAR1, FDFT1, FDPS, FIG4, FITM1, FLVCR1, GALR2, GDE1, GDPD1,
GDPD3, GGPS1, GNB3, GNPAT, GPAA1, GPAM, GPAT2, GPAT3, GPAT4, GPCPD1, GPX4, GRPEL2, HADHA, HDHD5, HMGCR, HMGCS1, HTR2A, HTR2B, HTR2C, HYCC1, HYCC2, IDI1, IDI2, IMPA1, IMPA2,
INPP1, INPP4A, INPP4B, INPP5A, INPP5B, INPP5D, INPP5E, INPP5F, INPP5J, INPP5K, INPPL1, IP6K1, IP6K2, IP6K3, IPMK, ISYNA1, ITPKA, ITPKB, ITPKC, KDSR, LCAT, LCLAT1, LDLR, LGALS13, LIPC,
LIPG, LIPH, LIPI, LPCAT1, LPCAT2, LPCAT3, LPCAT4, LPGAT1, LPIN1, LPL, MBOAT1, MBOAT2, MBOAT7, MFSD2A, MIR30C1, MPPE1, MTM1, MTMR1, MTMR12, MTMR14, MTMR2, MTMR3, MTMR4, MTMR6, MTMR7,
MTMR8, MTMR9, MVD, MVK, NAAA, NAPEPLD, NR1H2, NR1H3, NR1H4, NUS1, OC90, OCRL, OSBP, OSBPL10, OSBPL5, OSBPL8, PAFAH1B1, PAFAH1B2, PAFAH1B3, PCTP, PCYT1A, PCYT1B, PCYT2, PDGFA, PDGFB,
PEMT, PGAP2, PGAP3, PGAP4, PGP, PGS1, PHB2, PI4K2A, PI4K2B, PI4KA, PI4KAP2, PI4KB, PIGA, PIGB, PIGC, PIGF, PIGG, PIGH, PIGK, PIGL, PIGM, PIGN, PIGO, PIGP, PIGQ,
PIGS, PIGT, PIGU, PIGV, PIGW, PIGX, PIGY, PIGZ, PIK3C2A, PIK3C2B, PIK3C2G, PIK3C3, PIK3CA, PIK3CB, PIK3CD, PIK3CG, PIK3R1, PIK3R3, PIK3R4, PIK3R5, PIKFYVE, PIP4K2A, PIP4K2B, PIP4K2C, PIP4P1,
PIP4P2, PIP5K1A, PIP5K1B, PIP5K1C, PIP5KL1, PIPSL, PISD, PITPNC1, PITPNM1, PITPNM2, PITPNM3, PLA1A, PLA2G10, PLA2G12A, PLA2G12B, PLA2G15, PLA2G1B, PLA2G2A, PLA2G2C, PLA2G2D, PLA2G2E, PLA2G2F, PLA2G3, PLA2G4A, PLA2G4B,
PLA2G4C, PLA2G4D, PLA2G4E, PLA2G4F, PLA2G5, PLA2G6, PLA2G7, PLAA, PLAAT1, PLAAT2, PLAAT3, PLAAT4, PLAAT5, PLB1, PLCB1, PLCB2, PLCB3, PLCB4, PLCD1, PLCE1, PLCG1, PLCG2, PLCH1, PLCH2, PLCL1,
PLCL2, PLD1, PLD2, PLD6, PLEKHA1, PLEKHA3, PLEKHA4, PLEKHA8, PLPP1, PLPP2, PLPP3, PLPP4, PLPP5, PLPP6, PLPPR1, PLPPR2, PLPPR3, PLPPR4, PLPPR5, PLSCR1, PMVK, PNLIPRP2, PNPLA3, PNPLA6, PNPLA7,
PNPLA8, PON1, PPARD, PRDX6, PRKCD, PROCA1, PSAP, PTDSS1, PTDSS2, PTEN, PTPMT1, PTPRQ, RAB38, RUFY1, SACM1L, SAMD8, SBF1, SCARB1, SCP2, SELENOI, SERAC1, SERINC1, SERINC2, SERINC5, SGMS1,
SGMS2, SLC30A5, SLC44A1, SLC44A2, SLC44A3, SLC44A4, SLC44A5, SMG1, SMPD1, SMPD2, SMPD3, SMPD4, SMPDL3B, SPATA18, SPHK2, SPTLC1, SPTLC2, SPTSSA, SRD5A3, STARD10, STARD7, SYNJ1, SYNJ2, TAFAZZIN, TAMM41,
TIPE3, TMEM150A, TMEM86B, TPTE2, TTC7A, TTC7B, UVRAG, VAC14, VAPA, VAPB, XBP1
